negative regulation of phagocytosis
Bos taurus, Gene Ontology annotations

Any process that stops, prevents, or reduces the frequency, rate or extent of phagocytosis.

Identifier: GO:0050765
Synonyms: down regulation of phagocytosis; down-regulation of phagocytosis; downregulation of phagocytosis
Parent terms: is a negative regulation of endocytosis; is a regulation of phagocytosis
Regulates: negatively regulates phagocytosis
Aspect: biological process
Evidence codes: IEA electronic annotation; ISS sequence or structural similarity

Genes annotated directly (6):
- ADIPOQ (adiponectin, C1Q and collagen domain containing): involved in, ISS
- DYSF (dysferlin): involved in, IEA
- PIP4P2 (phosphatidylinositol-4,5-bisphosphate 4-phosphatase 2): involved in, ISS; IEA
- PRTN3 (proteinase 3): involved in, IEA
- RACK1 (receptor for activated C kinase 1): involved in, ISS
- SNX3 (sorting nexin 3): involved in, ISS
